Organism: Homo sapiens
Source: ChEA3 tissue library, brain
Content: genes co-expressed with the factor in samples of this tissue

Co-expressed genes (300):
PTBP1, HMGA1, RPL35, RPL28, RPS2, TKT, IGF2BP1, EIF4A1, EIF5A, RPS17, PHB2, RPLP2, RPL18, RPS16, PABPC1, MIF, IGDCC3, RPL11, RPSA, KHSRP, PFN1, FAU, RPL10A, NOP53, PRMT1,
TRIR, RPL27, LSM4, YBX1, RPL7A, RPL8, C1QBP, CFL1, HNRNPM, MTA1, RPL19, FSCN1, HNRNPUL1, SERF2, LMNB2, RPS13, PPDPF, NME2, RPL24, UBE2I, UBA52, ISYNA1, H1-10, RPL12, RPL22,
MDK, RPL36, BTF3, RPS5, HNRNPAB, RPL14, PRELID1, SNRPA, RPL30, SLC25A3, SRM, CRABP2, RANBP1, CTB-63M22.1, NACA, GNB2, PCBP1, FUS, OAZ1, RPS15, RPS9, RPS26, RPS20, CDC34, SEPTIN9,
RPL4, HES4, FBL, RPS18, VCP, RPS7, RPL17, RPL23AP42, RPL13, RPS21, SF3A2, PPP1R14B, SLC25A6, RPL26, AC090498.1, RPL32, RPS8, MZT2B, TCF3, SNRPB, EEF2, HSF1, RPS24, TRIM28, GPX1,
RPS25, RPL13A, RALY, RPL38, SERBP1, RPS23, SZRD1, PPP4C, KDELR1, AC010970.2, YBX3, SURF4, ZNF90, ANP32B, RCC2, RPS10, EIF4EBP1, AC016739.2, PABPN1, HES5, MARCKSL1, SLC7A5, SLC2A1, RP11-864N7.2, RPL18A,
AHCY, AC012314.1, AC012314.2, AC012314.3, AC012314.4, AC012314.5, AC012314.6, ARID3A, RP11-36C20.1, RCOR2, REPIN1, RPS12, AC006386.1, AC012005.1, DTX4, SPINT1, SPINDOC, UQCRH, AURKAIP1, RPL6, NUCLEOLIN, MAPKAPK2, EEF1B2, SMTNL2, LAMA5,
RABL6, CLTA, RPS29, RPL35A, SF3A1, AP3D1, FIGNL2, RPL29, RCC1, RPL31, SLC1A5, RP11-621K7.1, RACK1, TSPAN18, HMGN1, SRSF9, PKDCC, POLD1, CBX1, FAM110A, NME4, RPL37, SMARCD1, ILF3, FASN,
RBM3, COX5A, ATF4, H2AX, RPL27A, DBN1, RPS19, HSPG2, SOX3, RPL5P3, SND1, ZNF503, RPS6, EIF5AL1, PCBP2, GLRX5, CTDNEP1, RPLP0, IGF2, SLC2A4RG, HIC2, SF3B4, RPLP1, KRT18, EIF4G1,
MACROH2A2, HYAL2, CCND1, PYCR1, POLR2E, UTS2R, KRT8, HDGF, RPL3P4, SERPINH1, PDAP1, SCRIB, RPL36A, POLR2L, TMA7, COTL1, LPCAT1, ATXN2L, IDH2, RCN1, ATP5MF, EIF3K, U2AF2, LIMK2, SNRPD1,
ID3, COL18A1, RPS28, IRX3, CNOT12, RHOXF1P2, TPM4, NECTIN2, ELOB, AP2S1, ZFP36L1, MED16, PDIA4, RPL5P29, LOC102724594, TAF10, CSNK1G2, AC000089.3, FOXP4, COX7C, PBX2, SMARCA4, ANO9, RPL9P8, MAZ,
NDUFS6, AC018738.2, RPS12P5, RHOXF1P1, CENPV, CLPTM1L, RPL23, YIPF2, RPS27, EPS8L2, LIMD2, NACA2, RP11-452G18.2, RPL37A, CD276, CLDN6, GNAI2, PRPF19, MIDN, RPL12P38, PSMD8, JUP, ATP5F1E, EIF3B, ATP5F1AP2,
CHLSN, MANF, MCRIP1, RNF126, RP11-234N17.1, NDUFAF8, ACTN4, AKR7A2, HCFC1, RAD9A, H3-3A, ATP5MC3, KHDRBS1, RPS4X, SRRT, MRPL11, SAMD11, MRPL41, TNFRSF10B, METRN, BRD4, PRR15, SH3GL1, LAPTM4B, ADISSP

Transcription factor: NR2F6 (nuclear receptor subfamily 2 group F member 6)
